Organism: Homo sapiens
Source: Probes & Drugs

Targets (5):
- PKN2 (protein kinase N2): inhibitor; biochemical pActivity 6.46
- ROCK1 (Rho associated coiled-coil containing protein kinase 1): inhibitor; biochemical pActivity 5.74
- ROCK2 (Rho associated coiled-coil containing protein kinase 2): inhibitor; biochemical pActivity 5.86
- RPS6KA5 (ribosomal protein S6 kinase A5): biochemical pActivity 8.78
- RPS6KB1 (ribosomal protein S6 kinase B1): inhibitor; biochemical pActivity 6.1

Compound: SB-736302
